Organism: Homo sapiens
Source: ChEA3 tissue library, prostate
Content: genes co-expressed with the factor in samples of this tissue

Co-expressed genes (300):
ZNF606, ZNF181, ZNF708, ZNF417, ZNF587B, ZNF493, ZNF586, ZNF780B, ZNF320, TTC3, DPY19L3, ZFP14, ZNF470, ZNF264, ZNF528, ZNF33A, ZNF33B, ZNF587, TET2, SHPRH, ZNF233, ZNF780A, ZNF721, ZNF507, USF3,
ZNF91, ZNF280D, BRWD1, ZNF549, ZNF552, ZNF562, EPC1, PHC3, ZNF621, KRABD5, ZNF790, ZNF841, GOLGB1, ZNF667, AGO3, TAB3, CFAP70, RGPD6, GK5, ZNF548, CLASP2, AC092881.1, TVP23C, ZNF429, RP11-1023L17.1,
GCC2, ZNF577, POU5F2, ZNF426, ZNF808, N4BP2L2, ZNF814, ZNF568, NKTR, NOTCH2NLA, SECISBP2L, ATAD2B, SLX4IP, SMAD2, PGBD2, CCDC125, INTS6, LHFPL5, AMN1, MBD5, ZNF224, ZNF431, ZNF160, RP11-124L9.2, PLEKHA5,
ZBTB37, C12orf76, PDE6A, TNRC6B, CRYBG3, RP11-226E21.4, PCNX4, SYNJ2BP, ZNF283, RP11-437B10.1, AKR1B15, NAPG, TIGD1, THUMPD1, MED28, SLC35A3, ZNF782, INO80D, MSI2, ZNF891, KMT5B, DNAL1, ZNF197, CHD6, ATXN3,
PCCA, B4GALNT2, AL023806.1, ZNF440, CAPN7, ZNF141, SPATA6L, RLIM, ZNF616, LONP2, CA5B, GOLGA4, ZNF441, GRK3, FGF13, ZNF235, ABCA5, TEX9, ARID1B, ZNF432, ADGRV1, CPLANE1, ICA1L, ZNF445, MRTFB,
ERVW-1, ZSCAN30, PFN1P2, DDX17, MYSM1, UBN2, FAM47E, AL596220.1, ZNF559-ZNF177, ZNF559, MPDZ, FAM241A, MED17, ZNF737, PCMTD1, OLA1P3, PCDHGA8, BRAF, ALG11, ATF7IP, ACSM2B, PARP11, ZNF675, PUS7L, ZNF347,
THAP6, ZFP30, LATS1, RBM47, ZNF418, ATP8A1, ZNF268, TPH2, DYNAP, UTRN, RBM12B, ZNF670-ZNF695, CLN5, ZNF333, CENPC, BLTP1, ARL17B, SMG1, TAS2R30, NPAP1, USP33, NEDD4, BIRC6, FBXL20, MDM4,
PLEKHM3, SCAI, PBOV1, RGPD5, KANSL1L, MPV17L, ZNF677, ZNF439, NOPCHAP1, ZNF43, ZNF200, AC073333.1, ZNF772, MCM9, RALGAPA1, RP11-1264N5.1, FARP1, SBF2, ZNF321P, SHC4, RELCH, USP34, ASPA, GDAP2, ZNF557,
ZNF483, RP11-9J18.1, CFLAR, ZNF85, RANBP2, MFSD1P1, SMG1P7, CTD-2245F17.3, ZKSCAN1, HOOK3, ELF2, ZNF850, STX17, LONRF2, ZBTB44, ZNF551, NME9, VPS13C, RPAP2, CCDC171, SPICE1, AC009060.1, C8orf34, AC074141.3, FSIP2,
ZNF226, WDFY3, ZNF773, ZNF875, ZNF519, PPIP5K2, BLOC1S6, AAK1, TUT4, GPALPP1, RC3H1, SCAF8, PIKFYVE, REV3L, ACADSB, MAP3K2, POC1B, ZNF189, CCDC186, ZNF652, ZNF37BP, CNKSR3, APOL4, ODF2L, TCTN1,
RAB30, ARIH1, NXNL2, EFCAB6, ALG13, ZNF529, ATM, DCAF16, ATP9B, AFF1, FAM111A, IGFL4, ZNF134, SPG11, ZKSCAN8, ZNF451, HLA-DQA1, SMAD4, CYB5R4, PAPPA, LRP2BP, ZNF407, ZNF611, CEP43, FNTA,
GALR1, TXLNGY, CCSER1, RP11-455G16.1, LRRTM2, SENP7, GADL1, ZNF124, KMT2C, ACSM2A, SAR1B, TMEM106B, ZNF480, PIAS2, N4BP2, ZNF880, WDR73, LPP, ATP11B, MYO9A, KCTD18, POLI, KLF8, BBIP1, NFAT5

Transcription factor: ZNF776 (zinc finger protein 776)
